GPATCH2 (Homo sapiens): relations recorded in MSigDB transcription factor motif sets

GPATCH2 has its expression controlled by ELK1; PAX5; RUNX1.